Organism: Homo sapiens
Source: ChEA3 tissue library, circulatory
Content: genes co-expressed with the factor in samples of this tissue

Co-expressed genes (300):
RP11-286N22.8, KCNJ14, ERBB3, IZUMO1, TNFRSF13C, TFAP4, RIMS2, TSLIG3C, BCL11A, CDKL1, GPR35, ADGRD2, SFI1, ALG14, ZNF333, LRRC19, FAR2P1, ZNF738, ZNF114, CEACAM22P, TRIM72, LYPD5, PTGES3L, VRK3, GCNT3,
MYO15A, IGHVII-20-3, EFR3B, LGI1, ZBTB8B, TUBA5P, MAP3K9, DDX25, NCMAP, TAT, ZNF121, CFAP107, BACH2, CORO2A, ACTR3C, PHACTR1, PIM2, ZNF268, FAM186A, CEP43, MEFV, HYKK, RP11-451G4.2, CTD-2521M24.4, MACC1,
MOGAT3, ITPRIPL1, ZNF835, UQCRHL, CNDP1, ANKS1B, RP5-1198O20.5, AP1M1, IPO5P1, GSTO2, CHST5, KLRK1, PCDHB1, TTC39C, MTHFD2P1, VDAC1P8, CCDC163, RSKR, RRN3P3, RASGRP4, KCNG4, SPATA17, SWSAP1, GPR157, CNR2,
IQCN, STPG1, KLC3, LINC03042, RP11-111M22.2, RP11-358L22.2, NUGGC, CELF5, RNASEH2B, RIC3, AC025335.1, PPM1N, ZNF99, FUT1, TMEM144, NOG, CDC20B, SLC24A2, DCD, CA5A, CYP3A5, UNGP1, MDS2, AC000367.1, TTC19,
FEM1A, AC019109.1, AC002429.5, RP11-10O17.1, CCT6B, ELAVL3, B3GAT2, ETFBKMT, ABHD1, KLHL35, TSPAN19, EML6, CTC-543D15.1, SCLY, HMGN1P14, GRAMD2A, PTAFR, AP003068.18, CA14, RP11-617J18.1, BTN3A2, HNF4A, CCR4, MARVELD3, FBXO48,
TCTN2, CAPN12, VENTX, PLD5, GBP1P1, RP11-209M4.1, BCDIN3D, RNF222, ACVR2B, SLC36A2, AC016712.1, TCAM1P, FAM76A, AICDA, CA13, CADM1, ONECUT3, NR6A1, POTEI, ARHGEF26, RP1-190J20.2, C12orf60, FAAP24, FZD5, RIC8B,
RP11-503N18.5, GSDMA, PDGFA, GPM6A, FUT2BP, RP11-231P20.2, KB-1980E6.2, IAPP, ZNF385C, SULT1A1, IBA57, PHACTR3, ZNF662, LIN52, RASSF6, FAM124A, SYT14, RP13-93L13.2, CYP1A2, PDZD7, CEPT1, CTC-479C5.12, ADD2, PXYLP1, RPS6KA6,
SLC35F1, HOMER2, NEDD4L, EIF5AP2, TMEM105, GIPR, BCL2L14, RP11-15G8.1, ST8SIA1, NCR1, METTL16, BAP1, TBXA2R, ZNF396, CCDC158, TTC22, MTND4P30, SCUBE1, PER2, RHBG, RP11-365F18.3, CHDH, ARID3A, THRB, OR7E162P,
GEMIN6, RNF157, AC006509.7, CACNA1A, CCNI2, ZNG1E, AC083899.1, SEPTIN14, ZNF665, PCDHGB8P, CNOT9, PAX6, NOL9, ANKS4B, ILDR2, PRR19, SLC25A45, CELF4, RP11-58E21.1, SH2D3A, CCNB3P1, PCNX2, EFCAB11, DCLRE1C, RP11-34P1.1,
ZCCHC8, SLC60A2P1, LUZP2, AC007040.11, SLC35D4, CRPPA, LRRD1, PLEKHS1, MIXL1, SRARP, SCYL3, NKX3-1, RP11-354K4.1, CFAP251, RP11-339B9.1, PPM1K, CTSW, TTLL2, GPLD1, LPIN3, DENND2C, SLITRK5, AGMAT, ECT2L, PITX1,
MARCKSL1P2, SKIDA1, POU2F3, PATJ, PGBD4, FFAR2, PRRG3, BICDL2, PPIL6, GRIN2A, APOBEC3D, RP5-994D16.11, FXN, ZNF284, RPSAP36, SIX3, PGBD5, RP11-113I24.1, CTD-2369P2.10, SOCS2, PEAK3, AMER3, INAVA, WDR93, ZNF286B,
MLLT3, CDHR4, TRIML2, TFR2, RPS13P2, TBC1D7, LLNLF-187D8.1, RP11-484L7.1, ACSF3, UBTFL9, MIX23, ZNF713, SCIN, CIAO3, ANKRD36BP1, RP11-382D8.5, MARCHF6, RIPPLY3, SLC25A48, SLC29A4, APOOL, KLHL34, C2orf68, IL5RA, PPP2R2C

Transcription factor: ZSCAN5A (zinc finger and SCAN domain containing 5A)
